# bicarbonate binding

Organism: Macaca mulatta
Source: Gene Ontology annotations
Aspect: molecular function
Evidence codes: IEA electronic annotation

Binding to bicarbonate ions (CHO3-).

Genes annotated directly (1):
- ADCY10 (adenylate cyclase 10): enables, IEA

Identifier: GO:0071890
Synonyms: CHO3- ion binding binding; hydrogencarbonate binding
Parent terms: is a anion binding
